EEF1A1
Homo sapiens, miEAA, NPInter mature

microRNAs (121):
- hsa-miR-100-5p
- hsa-miR-101-3p
- hsa-miR-106a-3p
- hsa-miR-106b-3p
- hsa-miR-1202
- hsa-miR-1205
- hsa-miR-1208
- hsa-miR-1226-3p
- hsa-miR-1237-3p
- hsa-miR-1248
- hsa-miR-1256
- hsa-miR-125a-3p
- hsa-miR-125b-5p
- hsa-miR-1264
- hsa-miR-1285-3p
- hsa-miR-1293
- hsa-miR-1297
- hsa-miR-1322
- hsa-miR-1323
- hsa-miR-133a-3p
- hsa-miR-133b
- hsa-miR-146a-3p
- hsa-miR-148b-3p
- hsa-miR-15b-5p
- hsa-miR-16-1-3p
- hsa-miR-17-3p
- hsa-miR-181a-2-3p
- hsa-miR-181b-5p
- hsa-miR-181d-5p
- hsa-miR-185-3p
- hsa-miR-186-3p
- hsa-miR-1915-3p
- hsa-miR-192-3p
- hsa-miR-194-3p
- hsa-miR-197-3p
- hsa-miR-20a-3p
- hsa-miR-20b-3p
- hsa-miR-214-3p
- hsa-miR-22-3p
- hsa-miR-221-3p
- hsa-miR-224-3p
- hsa-miR-23b-3p
- hsa-miR-25-3p
- hsa-miR-26a-2-3p
- hsa-miR-26b-3p
- hsa-miR-3065-3p
- hsa-miR-30b-3p
- hsa-miR-30e-3p
- hsa-miR-3125
- hsa-miR-3142
- hsa-miR-3143
- hsa-miR-3151-5p
- hsa-miR-3162-5p
- hsa-miR-3168
- hsa-miR-3170
- hsa-miR-3171
- hsa-miR-3182
- hsa-miR-3187-3p
- hsa-miR-324-3p
- hsa-miR-339-5p
- hsa-miR-33a-3p
- hsa-miR-33b-3p
- hsa-miR-340-5p
- hsa-miR-342-3p
- hsa-miR-361-3p
- hsa-miR-363-3p
- hsa-miR-374a-3p
- hsa-miR-374b-3p
- hsa-miR-382-3p
- hsa-miR-4261
- hsa-miR-4267
- hsa-miR-4269
- hsa-miR-4277
- hsa-miR-4279
- hsa-miR-4282
- hsa-miR-4289
- hsa-miR-4303
- hsa-miR-4317
- hsa-miR-4328
- hsa-miR-4329
- hsa-miR-4330
- hsa-miR-455-3p
- hsa-miR-466
- hsa-miR-491-3p
- hsa-miR-493-3p
- hsa-miR-494-3p
- hsa-miR-495-3p
- hsa-miR-501-3p
- hsa-miR-505-3p
- hsa-miR-511-5p
- hsa-miR-520g-3p
- hsa-miR-520h
- hsa-miR-522-3p
- hsa-miR-526b-3p
- hsa-miR-543
- hsa-miR-548d-3p
- hsa-miR-548p
- hsa-miR-548s
- hsa-miR-575
- hsa-miR-578
- hsa-miR-586
- hsa-miR-588
- hsa-miR-606
- hsa-miR-608
- hsa-miR-612
- hsa-miR-615-3p
- hsa-miR-622
- hsa-miR-649
- hsa-miR-651-5p
- hsa-miR-652-3p
- hsa-miR-664a-3p
- hsa-miR-7-1-3p
- hsa-miR-7-2-3p
- hsa-miR-761
- hsa-miR-766-3p
- hsa-miR-769-3p
- hsa-miR-877-3p
- hsa-miR-924
- hsa-miR-92a-2-5p
- hsa-miR-93-3p
- hsa-miR-96-5p
